Disease: Bradycardia
Species: Rattus norvegicus
Database: Rat Genome Database disease ontology annotations
Description: Cardiac arrhythmias that are characterized by excessively slow HEART RATE, usually below 50 beats per minute in human adults. They can be classified broadly into SINOATRIAL NODE dysfunction and ATRIOVENTRICULAR BLOCK.
Identifier: DOID:9007001
Synonyms: Bradyarrhythmia; Bradyarrhythmias; Bradycardias
Parent terms: is a Cardiac Arrhythmias
Child terms with annotated genes: Sinoatrial Node Dysfunction and Deafness (1)
Evidence codes: IDA direct assay; IMP mutant phenotype; ISO sequence orthology

Genes annotated directly (56):
- Adora1 (adenosine A1 receptor): ISO from CTD PMID:18313046
- Ago2 (argonaute RISC catalytic component 2): ISO from ClinVar PMID:25741868
- Agt (angiotensinogen): ISO from CTD PMID:9519251
- Ahcy (adenosylhomocysteinase): ISO from ClinVar PMID:19177456
- Apob (apolipoprotein B): ISO from ClinVar PMID:10388479
- Cacna1d (calcium voltage-gated channel subunit alpha1 D): ISO from CTD PMID:26831068
- Casq2 (calsequestrin 2): ISO from ClinVar PMID:23861362
- Chrm2 (cholinergic receptor, muscarinic 2): ISO from CTD PMID:11181912
- Chrna3 (cholinergic receptor nicotinic alpha 3 subunit): ISO from ClinVar PMID:25741868
- Cited2 (Cbp/p300 interacting transactivator with ED-rich tail 2): ISO from ClinVar PMID:25741868
- Creld1 (CRELD disulfide isomerase 1): ISO from ClinVar PMID:25741868
- Crh (corticotropin releasing hormone): ISO from CTD PMID:6093200
- Cyp1a1 (cytochrome P450, family 1, subfamily a, polypeptide 1): ISO from CTD PMID:26988683
- Cyp2d4 (cytochrome P450, family 2, subfamily d, polypeptide 4): ISO from CTD PMID:19284319
- Dnmt3a (DNA methyltransferase 3 alpha): ISO from ClinVar PMID:25741868
- Dot1l (DOT1 like histone lysine methyltransferase): ISO from ClinVar PMID:37827158
- Drd2 (dopamine receptor D2): ISO from CTD PMID:10626749
- Edn1 (endothelin 1): ISO from CTD PMID:1309933
- Edn2 (endothelin 2): ISO from CTD PMID:1309933
- Edn3 (endothelin 3): ISO from CTD PMID:1309933
- F11 (coagulation factor XI): ISO from ClinVar PMID:15026311
- Gcg (glucagon): ISO from CTD PMID:3277781
- Gnai2 (G protein subunit alpha i2): ISO from CTD PMID:17277016
- Gnb1 (G protein subunit beta 1): ISO from ClinVar PMID:25741868
- Gnrh1 (gonadotropin releasing hormone 1): ISO from CTD PMID:6350720
- Hcn4 (hyperpolarization activated cyclic nucleotide-gated potassium channel 4): ISO from ClinVar
- Hecw2 (HECT, C2 and WW domain containing E3 ubiquitin protein ligase 2): ISO from ClinVar
- Hesx1 (HESX homeobox 1): ISO from ClinVar PMID:19093031
- Htr1a (5-hydroxytryptamine receptor 1A): ISO from CTD PMID:2207497
- Ins1 (insulin 1): ISO from CTD PMID:3525850
- Kcna1 (potassium voltage-gated channel subfamily A member 1): ISO from ClinVar PMID:23349320
- Kng1 (kininogen 1): ISO from CTD PMID:1281941
- Lhb (luteinizing hormone subunit beta): ISO from CTD PMID:6350720
- Magel2 (MAGE family member L2): ISO from ClinVar PMID:25473036
- Mc4r (melanocortin 4 receptor): IMP PMID:24400148
- Ndufaf8 (NADH:ubiquinone oxidoreductase complex assembly factor 8): ISO from ClinVar PMID:25741868
- Nisch (nischarin): ISO from CTD PMID:11486246
- Nts (neurotensin): ISO from CTD PMID:2326505
- Nus1 (NUS1 dehydrodolichyl diphosphate synthase subunit): ISO from ClinVar PMID:25741868
- Pdyn (prodynorphin): ISO from CTD PMID:1676337
- Pomc (proopiomelanocortin): ISO from CTD PMID:1676337
- Prl (prolactin): ISO from CTD PMID:6350720
- Qars1 (glutaminyl-tRNA synthetase 1): ISO from ClinVar PMID:28492532
- Qrich1 (glutamine-rich 1): ISO from ClinVar PMID:25741868
- Ryr1 (ryanodine receptor 1): ISO from ClinVar PMID:25741868
- Scn5a (sodium voltage-gated channel alpha subunit 5): ISO from ClinVar PMID:16199547
- Slc30a5 (solute carrier family 30 member 5): ISO PMID:12095919
- Surf1 (SURF1, cytochrome c oxidase assembly factor): ISO from ClinVar PMID:28492532
- Tac1 (tachykinin, precursor 1): IDA PMID:2471579; ISO from CTD PMID:2445440
- Tacr1 (tachykinin receptor 1): ISO from CTD PMID:9696263
- Taf1 (TATA-box binding protein associated factor 1): ISO from ClinVar
- Trh (thyrotropin releasing hormone): ISO from CTD PMID:6350720
- Trpm4 (transient receptor potential cation channel, subfamily M, member 4): ISO from ClinVar PMID:21887725
- Ugp2 (UDP-glucose pyrophosphorylase 2): ISO from ClinVar PMID:25741868
- Uts2 (urotensin 2): ISO from CTD PMID:16160878
- Wnt1 (Wnt family member 1): ISO from ClinVar PMID:22653731
